# ALMS1

Organism: Homo sapiens
Source: Enrichr library BioPlex 2017
Set type: proteins that physically interact with the named protein or belong to its complex
Resource: http://bioplex.hms.harvard.edu/

Genes (18):
RABL2A, AVIL, NCAPH2, DEF8, HSPB8, DNM3, LACC1, SKP2, SKAP1, DKK3, BBS7, CDC16, TFDP3, C6orf141, THSD4, CRYL1, MLF1, AARSD1
